# M phase

Organism: Danio rerio
Source: ZFIN single-gene phenotypes, by affected structure or process
Aspect: biological process

A cell cycle phase during which nuclear division occurs, and which is comprises the phases: prophase, metaphase, anaphase and telophase.

Genes whose perturbation gives this phenotype (1):
- tbl3 (transducin beta like 3): (increased duration) WT + MO2-tbl3 ZDB-PUB-120605-3; (increased duration) WT + MO1-tbl3 ZDB-PUB-120605-3

Further genes annotated to more specific terms (10):
mcm3l, sycp1, ticrr, plk1, imo, sycp2, lmna, stil, rad21a, aurka

Identifier: GO:0000279
Synonyms: M-phase
Parent terms: is a cell cycle phase
Child terms with annotated genes: mitotic M phase (7); metaphase (1); prophase (4)
